Organism: Schizosaccharomyces pombe
Source: PomBase single-locus phenotype annotations

Genes whose perturbation gives this phenotype (10):
- exo1 (exonuclease I Exo1): exo1delta (deletion, microscopy) PMID:33159083
- nup124 (nucleoporin Nup124): nup124delta (deletion, microscopy) PMID:38917328
- nup131 (nucleoporin, WD repeat Nup131): nup131delta (deletion, microscopy) PMID:33159083
- nup132 (nucleoporin, WD repeat Nup132): nup132delta (deletion, microscopy) PMID:33159083
- nup60 (nucleoporin Nup60): nup60delta (deletion, microscopy) PMID:38917328
- nup61 (nucleoporin Nup61): nup61delta (deletion, microscopy) PMID:38917328
- pmt3 (small ubiquitin-like modifier pmt3): pmt3delta (deletion, microscopy) PMID:33159083
- rpn10 (proteasome regulatory particle base subunit RPN10): rpn10delta (deletion, microscopy) PMID:33159083
- slx8 (SUMO-targeted ubiquitin-protein ligase E3 Slx8): slx8-29 (unknown, Not assayed or wild type, microscopy) PMID:33159083
- ulp1 (SUMO deconjugating enzyme Ulp1): ulp1-lexA (fusion_or_chimera, Not assayed or wild type, microscopy) PMID:33159083

Phenotype: normal replication fork colocalization with nuclear pore complex
A cellular process phenotype observed in the vegetative growth phase of the life cycle in which arrested replication forks colocalize normally (i.e. indistinguishably from wild type) with nuclear pore complexes (NPCs). Normally, arrested replication forks relocate to NPCs as part of replication fork processing, and remain anchored at NPCs while recombination-dependent replication takes place.
Identifier: FYPO:0007533
Synonyms: normal replication fork colocalization with NPC; normal replication fork colocalization with nuclear pore; normal replication fork colocalization with nuclear pore complex during mitotic S phase; normal replication fork colocalization with nuclear pore complex during vegetative growth; normal replication fork relocation to nuclear pore complex; normal replication fork relocation to nuclear pore complex during mitotic S phase
Parent terms: is a normal replication fork processing
